Lectin-induced complement pathway
Homo sapiens, Enrichr library BioPlanet 2019

Set type: genes taking part in a curated pathway
Resource: https://tripod.nih.gov/bioplanet/

Genes (14):
C4A C5 C8B C9 C8A C8G MBL2 C2 C6 C7 C4B MASP2 MASP1 C3
